# regulation of cell-substrate adhesion

Organism: Mus musculus
Source: Gene Ontology annotations
Aspect: biological process
Evidence codes: IBA biological aspect of ancestor; IEA electronic annotation; IMP mutant phenotype; ISO sequence orthology; ISS sequence or structural similarity

Any process that modulates the frequency, rate or extent of cell-substrate adhesion. Cell-substrate adhesion is the attachment of a cell to the underlying substrate via adhesion molecules.

Genes annotated directly (7):
- Spock3 (sparc/osteonectin, cwcv and kazal-like domains proteoglycan 3): involved in, IBA
- Spock1 (sparc/osteonectin, cwcv and kazal-like domains proteoglycan 1): involved in, IBA
- Spock2 (sparc/osteonectin, cwcv and kazal-like domains proteoglycan 2): involved in, IBA
- Atxn3 (ataxin 3): acts upstream of or within, IMP PMID:20637808; ISO | involved in, ISS
- Thbs1 (thrombospondin 1): involved in, IEA
- Pkp2 (plakophilin 2): involved in, IEA; ISO
- Rac2 (Rac family small GTPase 2): involved in, IEA; ISO

Further genes annotated to more specific terms (243):
Cass4, Macf1, Onecut1, Cd36, Hoxa7, Hrg, Nf1, Prkca, Dusp22, Smad3, Dag1, Itga3, Clasp1, Tsc1, Hpse, Prex1, Grem1, Tacstd2, Map4k4, Cib1, Spp1, Ptprj, Osbpl3, Carmil1, Iqsec1,
Actg1, Crkl, Fbln1, Bst1, Cd3e, Epha1, Ldb1, Rac3, Ajap1, Dock5, Cask, Wdpcp, Disc1, Notch1, Triobp, Net1, Wnt4, Gpm6b, Acvrl1, Fbln2, Src, Rab40c, Npy, Dab2, Emid1,
Apod, Coro2b, Alox15, Cfl1, Plet1, Gcnt2, Col1a1, Ptk2b, Dnm2, Col26a1, Dusp3, Ccl28, Cttn, Coro1c, Gfus, Fzd7, Emp2, Col16a1, Limch1, Ptpn1, Nexmif, Sema3e, Utrn, Cul5, Efna5,
Ptn, Jup, Gsk3a, Rell2, Emilin1, Pdgfb, Lrp1, Plekha2, Myh9, Prkce, Myoc, Ccl21a, Ptk2, Itgb3, Mmp14, Jak2, Ap1ar, Arl2, Itga6, Mmp12, Trem1, Dock1, Crk, Hsd17b12, Rcc2,
Camsap3, Has2, Peak1, Epha3, Foxf1, Smoc1, Rhoa, Rsu1, Vapa, Lims1, Jag1, Bcl2, Vegfc, Skap1, Pcsk5, Fut1, Col8a1, Pik3r1, Thy1, Tbcd, Ptpra, Egflam, Mink1, Vegfa, Iqgap1,
Onecut2, Itgb1bp1, Arhgap6, Abl1, Vit, Plau, Olfm4, Ptprz1, Dmp1, Men1, Fut2b, Ecm2, P4hb, Vwc2, Efemp2, Egfl6, Postn, Muc21, Mdk, Cspg5, Rreb1, Dlc1, Rasa1, Rras, Fmn1,
Angpt2, Myadm, Ptpn11, Fn1, Npnt, Cdc42, Capn2, Ddr1, Apoa1, Itga5, S100a10, Bcar1, Slk, Poldip2, Meltf, Arpc2, C1qbp, Tesk1, Wnt1, Vcl, Lgals1, St6gal1, Cdkn2a, Gdpd2, Dapk3,
Ankrd28, Rhod, Csf1, Spry4, Cripto, Abi3bp, Edil3, Ccn1, Ccl21b, Fam107a, Myf5, Adam15, Fermt1, Serpine1, Gsk3b, Ilk, Stk4, Flna, Rnf7, Hacd1, Rock1, Kdr, Dmtn, Cdk6, L1cam,
Nedd9, Plpp3, Pxn, Ppm1f, Bcl6, Actn4, Rnf7l, Unc13d, Itgb1, Rac1, Pten, Enpp2, Nid1, Phldb2, Kank1, Smoc2, Pdpn, Dicer1, Dbn1, Prkcz, Nrp1, Acer2, Dmd, Ninj1, Cdh13,
Tek, Vtn, Pkhd1, Muc4, Calr, Braf, Pik3cb, Epb41l5, Fermt2, Agr2, Plg, Fzd4, Ndnf, Ccl25, Rin2, Clasp2, Sdc4, Ccdc80

Identifier: GO:0010810
Parent terms: is a regulation of cell adhesion
Regulates: regulates cell-substrate adhesion
Child terms with annotated genes: regulation of cell-matrix adhesion (144); positive regulation of cell-substrate adhesion (151); negative regulation of cell-substrate adhesion (69); regulation of substrate adhesion-dependent cell spreading (63); regulation of substrate-dependent cell migration, cell attachment to substrate (3)
